Organism: Mus musculus
Source: Rat Genome Database disease ontology annotations (part 1 of 2)
Evidence codes: HEP high-throughput expression pattern; IAGP association of genotype and phenotype; IEP expression pattern; ISO sequence orthology

Genes annotated directly (967):
- 1700025G04Rik: ISO PMID:32228226
- 1700123O20Rik: ISO PMID:32228226
- 5031439G07Rik: ISO PMID:32228226
- A2m: ISO PMID:32228226 | severity, ISO PMID:32747830
- Abcb1a: ISO PMID:32228226
- Abcd1: ISO PMID:32228226
- Abo: ISO from CTD PMID:32558485 | susceptibility, ISO PMID:32379894
- Accs: ISO PMID:32228226
- Ace (angiotensin I converting enzyme): severity, ISO PMID:32286246
- Ace2: IAGP from MouseDO; ISO from CTD PMID:31996437; ISO PMID:32380511 | severity, ISO PMID:32220422; ISO PMID:34668775; ISO PMID:34668780
- Aco2: ISO PMID:32228226
- Acvr1b: ISO PMID:32228226
- Acvrl1: ISO PMID:32228226
- Adam15: ISO PMID:32228226
- Adam9: ISO PMID:32228226
- Adamts1: ISO PMID:32228226
- Adamts2: ISO PMID:32228226
- Adap2: ISO PMID:32228226
- Adgrb2: ISO PMID:32228226
- Adm: ISO PMID:32407669
- Adora3: ISO PMID:32228226
- Adprh: ISO PMID:32228226
- Agap1: ISO PMID:32228226
- Agpat2: ISO PMID:32228226
- Agt: ISO from CTD PMID:32048163
- Agtr1a: ISO PMID:32228222
- Ahnak: ISO PMID:32377375
- AI467606: ISO PMID:32228226
- Aida: ISO PMID:32407669
- Aimp2: ISO PMID:32228226
- Ajm1: ISO PMID:32228226
- Ak2: ISO PMID:32228226
- Ak4: ISO PMID:32228226
- Akap12: ISO PMID:32228226
- Akap5: ISO PMID:32228226
- Akip1: ISO PMID:32228226
- Akr1c18: ISO PMID:32228226
- Akt3: ISO PMID:32228226
- Alb: severity, ISO PMID:32198776; ISO PMID:32427582
- Alcam: ISO PMID:32228226
- Aldh1l2: ISO PMID:32228226
- Aldh4a1: ISO PMID:32228226
- Aldh9a1: ISO PMID:32228226
- Alg14 (asparagine-linked glycosylation 14): ISO PMID:32228226
- Alox8: ISO PMID:32228226
- Amph: ISO PMID:32228226
- Ang: ISO PMID:32228226
- Angpt2: severity, ISO PMID:32458111
- Angptl6: ISO PMID:32228226
- Ankle1 (ankyrin repeat and LEM domain containing 1): ISO PMID:32228226
- Anln: ISO PMID:32228226
- Ano5: ISO PMID:32228226
- Anxa1: ISO PMID:32407669
- Anxa2: ISO PMID:32228226
- Anxa5: ISO PMID:32228226
- Ap2s1: ISO PMID:32228226
- Apol9a: ISO PMID:32228226
- Areg: ISO PMID:32228226
- Arhgap12 (Rho GTPase activating protein 12): ISO PMID:32407669
- Arhgap23: ISO PMID:32228226
- Arhgap29: ISO PMID:32228226
- Arhgap31: ISO PMID:32228226
- Ark2c: ISO PMID:32228226
- Arl4c: ISO PMID:32228226
- Arl4d: ISO PMID:32228226
- Arl5b (ADP-ribosylation factor-like 5B): ISO PMID:32407669
- Arpin: ISO PMID:32228226
- Arvcf: ISO PMID:32228226
- Ascc3: ISO PMID:32407669
- Asgr2: ISO PMID:32228226
- Aspm: ISO PMID:32228226
- Atp11a: ISO from CTD PMID:35255492
- Atp5f1b: ISO PMID:32228226
- Atp5f1c: ISO PMID:32228226
- Atp5mc3: ISO PMID:32228226
- Atp5pb: ISO PMID:32228226
- Atp6v1f: ISO PMID:32228226
- Aurka: ISO PMID:32228226
- Aurkb: ISO PMID:32228226
- Auts2: ISO PMID:32228226
- B3gat1 (beta-1,3-glucuronyltransferase 1): ISO PMID:32228226
- B4galnt3: ISO PMID:32228226
- B4galt5: ISO PMID:32407669
- Bag1: ISO PMID:32407669
- Batf2: ISO PMID:32228226
- Bcat1: ISO PMID:32228226
- Bcl11a: ISO from CTD PMID:35255492
- Bcl11b: ISO PMID:32228226
- Bcl2a1b: ISO PMID:32377375
- Bdh1: severity, ISO PMID:32456948
- Begain: ISO PMID:32228226
- Bet1 (Bet1 golgi vesicular membrane trafficking protein): ISO PMID:32407669
- Bhlhe40 (basic helix-loop-helix family, member e40): ISO PMID:32377375
- Birc5: ISO PMID:32228226
- Blvra: ISO PMID:32228226
- Bmal2: ISO PMID:32228226
- Bmerb1: ISO PMID:32228226
- Bmpr1a: ISO PMID:32228226
- Brca2 (breast cancer 2, early onset): ISO PMID:32228226
- Bsg: ISO from CTD PMID:32307653
- Btk: ISO from CTD PMID:32503877; ISO PMID:32503877
- Bub1: ISO PMID:32228226
- Bub1b (BUB1B, mitotic checkpoint serine/threonine kinase): ISO PMID:32228226
- Bzw2: ISO PMID:32228226
- C130074G19Rik: ISO PMID:32228226
- C1galt1 (core 1 synthase, glycoprotein-N-acetylgalactosamine 3-beta-galactosyltransferase, 1): ISO PMID:32407669
- C1qa: ISO PMID:32228226
- C1qb: ISO PMID:32228226
- C1qc (complement component 1, q subcomponent, C chain): ISO PMID:32228226
- C2: ISO PMID:32228226
- C3: severity, ISO PMID:32434211; ISO PMID:32747830
- C3ar1: ISO PMID:32228226; ISO PMID:32407669
- Ca11: ISO PMID:32228226
- Cabp4: ISO PMID:32228226
- Cacna2d2 (calcium channel, voltage-dependent, alpha 2/delta subunit 2): ISO PMID:32228226
- Calca: disease progression, ISO PMID:32345579 | severity, ISO PMID:32198776; ISO PMID:32220650; ISO PMID:32365221
- Calcrl: ISO PMID:32228226
- Calm2: ISO PMID:32377375
- Camk2n1 (calcium/calmodulin-dependent protein kinase II inhibitor 1): ISO PMID:32228226
- Camp: ISO PMID:32228226
- Capg: ISO PMID:32228226
- Capns1: ISO PMID:32228226
- Capza2: ISO PMID:32407669
- Card6: ISO PMID:32228226
- Casp4: ISO PMID:32407669
- Cat: ISO PMID:32228226
- Cbr1: ISO PMID:32228226
- Ccdc200: ISO PMID:32228226
- Ccdc80: ISO PMID:32228226
- Ccl2: ISO from CTD PMID:31986264; ISO PMID:32416070; ISO PMID:32696007 | severity, ISO PMID:31986264; ISO PMID:32360286; ISO PMID:32427582
- Ccl20: ISO PMID:32407669
- Ccl27a (C-C motif chemokine ligand 27A): severity, ISO PMID:32360286
- Ccl3: ISO from CTD PMID:31986264 | severity, ISO PMID:31986264; ISO PMID:32360286
- Ccl4: ISO PMID:32696007 | severity, ISO PMID:31986264; ISO PMID:32360286
- Ccl5: severity, ISO PMID:32427582
- Ccl7: ISO PMID:32407669 | severity, ISO PMID:32360286
- Ccl8: ISO PMID:32416070
- Ccn3: ISO PMID:32228226
- Ccna2 (cyclin A2): ISO PMID:32228226
- Ccnb1: ISO PMID:32228226
- Ccnb2: ISO PMID:32228226
- Ccr1: ISO PMID:32407669
- Ccr2: ISO from CTD PMID:33307546
- Ccr3: ISO PMID:32228226
- Ccr7: ISO PMID:32377375
- Ccr9: ISO PMID:32228226
- Ccrl2: ISO PMID:32407669
- Cct5: ISO PMID:32228226
- Cct8: ISO PMID:32228226
- Cd163: ISO PMID:32228226
- Cd180: ISO PMID:32228226
- Cd247: ISO PMID:32228226
- Cd2ap: ISO PMID:32407669
- Cd4: severity, ISO PMID:32364527; ISO PMID:32427582
- Cd68: ISO PMID:32377375
- Cd79a: ISO PMID:32377375
- Cd8a: ISO PMID:32898168 | exacerbates, IEP PMID:32991819 | severity, ISO PMID:32427582
- Cdc20: ISO PMID:32228226
- Cdc25a: ISO PMID:32228226
- Cdc42bpa: ISO PMID:32228226
- Cdc45: ISO PMID:32228226
- Cdc6: ISO PMID:32228226
- Cdca2: ISO PMID:32228226
- Cdca3: ISO PMID:32228226
- Cdca5 (cell division cycle associated 5): ISO PMID:32228226
- Cdca8: ISO PMID:32228226
- Cdhr1: ISO PMID:32228226
- Cdhr3: ISO PMID:32228226
- Cdk1 (cyclin dependent kinase 1): ISO PMID:32228226
- Cdk5: ISO PMID:32228226
- Cdkn1c: ISO PMID:32228226
- Cdkn3: ISO PMID:32228226
- Cebpa: ISO PMID:32228226
- Cenpf: ISO PMID:32228226
- Cenpu: ISO PMID:32228226
- Cenpw (centromere protein W): ISO PMID:32228226
- Cep126: ISO PMID:32228226
- Cep55: ISO PMID:32228226
- Cep78: ISO PMID:32228226
- Cers6: ISO PMID:32228226
- Ces1d: ISO PMID:32228226
- Cfh: severity, ISO PMID:32747830
- Chi3l1: ISO PMID:32228226
- Chic1: ISO PMID:32228226
- Chmp5: ISO PMID:32407669
- Chrna7: ISO PMID:32228226
- Chst13: ISO PMID:32228226
- Cirsr: ISO PMID:32407669
- Cit: ISO PMID:32228226
- Cks2: ISO PMID:32228226
- Clcf1: ISO PMID:32228226
- Clcn4: ISO PMID:32228226
- Cldn7: ISO PMID:32228226
- Cldnd2: ISO PMID:32228226
- Clec12a: ISO PMID:32228226
- Clec12b: ISO PMID:32228226
- Clec1b: ISO PMID:32228226
- Clspn: ISO PMID:32228226
- Clta: ISO PMID:32228226
- Cmtm2b: ISO PMID:32228226
- Col18a1: ISO PMID:32228226
- Col6a2: ISO PMID:32228226
- Colgalt2: ISO PMID:32228226
- Commd9: ISO PMID:32228226
- Copb2: ISO PMID:32228226
- Coq5: ISO PMID:32228226
- Coro2b: ISO PMID:32228226
- Coro6: ISO PMID:32228226
- Cox5a: ISO PMID:32228226
- Cpa3: ISO PMID:32228226
- Creg1: ISO PMID:32228226
- Crip2: ISO PMID:32228226
- Crocc2: ISO PMID:32228226
- Crp: ISO from CTD PMID:32534021 | disease progression, ISO PMID:32345579 | severity, ISO PMID:32125452; ISO PMID:32181911; ISO PMID:32198776; 7 more
- Cry1: ISO PMID:32228226
- Crybg2: ISO PMID:32228226
- Csf1: ISO PMID:32696007 | severity, ISO PMID:32360286
- Csf2: severity, ISO PMID:31986264
- Csf3: ISO from CTD PMID:31986264 | severity, ISO PMID:31986264; ISO PMID:32360286
- Csrnp1: ISO PMID:32407669
- Cst7: ISO PMID:32228226
- Ctnnd1: ISO PMID:32228226
- Ctsb: ISO PMID:32228226
- Ctsd: ISO PMID:39861814
- Ctsl: ISO PMID:39861814
- Ctss: ISO PMID:39861814
- Ctsz: ISO PMID:32228226
- Cxcl1 (C-X-C motif chemokine ligand 1): ISO PMID:32407669
- Cxcl10: ISO from CTD PMID:31986264; ISO PMID:32696007 | severity, ISO PMID:31986264; ISO PMID:32360286; ISO PMID:32427582
- Cxcl11 (chemokine (C-X-C motif) ligand 11): ISO PMID:32407669
- Cxcl15 (C-X-C motif chemokine ligand 15): ISO from CTD PMID:32161940 | disease progression, ISO PMID:32345579 | exacerbates, ISO PMID:33197260 | severity, ISO PMID:31986264; ISO PMID:32297828
- Cxcl16: ISO PMID:32416070
- Cxcl17: ISO PMID:32407669
- Cxcl2: ISO PMID:32416070
- Cxcl3: ISO PMID:32407669
- Cxcl5: ISO PMID:32407669
- Cxcl9: ISO PMID:32416070; ISO PMID:32696007 | severity, ISO PMID:32360286
- Cxcr1: ISO PMID:32407669
- Cxcr2: ISO PMID:32228226; ISO PMID:32407669
- Cxcr4: ISO PMID:32377375
- Cybrd1: ISO PMID:32228226
- Cyfip1: ISO PMID:32228226
- Dapp1: ISO PMID:32407669
- Ddit4: ISO PMID:32228226
- Dennd1b: ISO PMID:32407669
- Depdc1b: ISO PMID:32228226
- Depp1: ISO PMID:32228226
- Dera: ISO PMID:32228226
- Dhcr24: ISO PMID:32228226
- Dhrs4: ISO PMID:32228226
- Dlgap5: ISO PMID:32228226
- Dock1 (dedicator of cytokinesis 1): ISO PMID:32228226
- Dpyd: ISO PMID:32228226
- Draxin (dorsal inhibitory axon guidance protein): ISO PMID:32228226
- Drc8: ISO PMID:32377375
- Dtl: ISO PMID:32228226
- Dusp1: ISO PMID:32377375
- Dusp2 (dual specificity phosphatase 2): ISO PMID:32377375
- Dusp7: ISO PMID:32228226
- Dynll1: ISO PMID:32228226
- E130308A19Rik: ISO PMID:32228226
- E2f1: ISO PMID:32228226
- E2f2: ISO PMID:32228226
- Eaf2: ISO PMID:32228226
- Ear6: ISO PMID:32228226
- Ebf4: ISO PMID:32228226
- Echdc3: ISO PMID:32228226
- Eef1a1: ISO PMID:32377375
- Eef2: ISO PMID:32377375
- Efna5: ISO PMID:32228226
- Egr3: ISO PMID:32228226
- Eif4e3: ISO PMID:32407669
- Eif4g1: ISO PMID:32228226
- Elane: ISO PMID:32696007
- Elf1: ISO PMID:32407669
- Ell2: ISO PMID:32228226
- Eno1: ISO PMID:32228226
- Enpp3: ISO PMID:32228226
- Enpp5: ISO PMID:32228226
- Ephb1: ISO PMID:32228226
- Ephb2 (Eph receptor B2): ISO PMID:32228226
- Eps8: ISO PMID:32228226
- Epsti1: ISO PMID:32228226; ISO PMID:32407669
- Eral1: ISO PMID:32228226
- Eri2: ISO PMID:32228226
- Erlin1: ISO PMID:32228226
- Espl1: ISO PMID:32228226
- Esr2: ISO PMID:32228226
- Esrp2: ISO PMID:32228226
- Exo1: ISO PMID:32228226
- Ezh2: ISO PMID:32228226
- F2: disease progression, ISO PMID:32345579 | severity, ISO PMID:32198776; ISO PMID:32302954; ISO PMID:32350161
- F3 (coagulation factor III, tissue factor): severity, ISO PMID:32198776; ISO PMID:32747830
- F5: ISO PMID:32228226
- F8: ISO from CTD PMID:35255492
- Fads1: ISO PMID:32228226
- Fah: ISO PMID:32228226
- Fam131b: ISO PMID:32228226
- Fam169a: ISO PMID:32228226
- Fam20c: ISO PMID:32228226
- Fam72a: ISO PMID:32228226
- Fam89a: ISO PMID:32228226
- Fcmr: ISO PMID:32377375
- Fcrl5: ISO PMID:32228226
- Fcrl6: ISO PMID:32228226
- Fer1l4: ISO PMID:32228226
- Fgd2: ISO PMID:32228226
- Fgf2: severity, ISO PMID:31986264
- Fgfrl1: ISO PMID:32228226
- Fgl2: ISO PMID:32407669
- Fh1: ISO PMID:32228226
- Fhip1a: ISO PMID:32228226
- Fkbp5: ISO PMID:32228226
- Fkbp9: ISO PMID:32228226
- Flt1: ISO PMID:32228226
- Flt3: ISO PMID:32228226
- Flvcr2 (feline leukemia virus subgroup C cellular receptor 2): ISO PMID:32228226
- Fmr1 (fragile X messenger ribonucleoprotein 1): ISO PMID:32407669
- Fn1: ISO PMID:32228226
- Fosb: ISO PMID:32377375
- Foxn2: ISO PMID:32407669
- Fpr3: ISO PMID:32407669
- Frrs1: ISO PMID:32228226
- Fth1 (ferritin heavy polypeptide 1): severity, ISO PMID:32365221; ISO PMID:32406594
- Ftl1: severity, ISO PMID:32365221; ISO PMID:32406594
- Fuca2: ISO PMID:32228226
- Fut2: ISO from CTD PMID:35255492
- Fzd2: ISO PMID:32228226
- Fzd5: ISO PMID:32228226
- G0s2: ISO PMID:32228226
- G6pc3: ISO PMID:32228226
- Gaa: ISO PMID:32228226
- Gabarapl1: ISO PMID:32377375
- Gadd45b (growth arrest and DNA-damage-inducible 45 beta): ISO PMID:32377375; ISO PMID:32407669
- Galk1: ISO PMID:32228226
- Galnt2: ISO PMID:32228226
- Gapdh: ISO PMID:32228226
- Gas2l3: ISO PMID:32228226
- Gask1b: ISO PMID:32228226
- Gata3: ISO PMID:32228226
- Gbgt1: ISO PMID:32228226
- Gc (vitamin D binding protein): disease progression, ISO PMID:32770768 | susceptibility, ISO PMID:32770768
- Gch1: ISO PMID:32407669
- Gdf11: ISO PMID:32228226
- Gfap: ISO PMID:33743046 | disease progression, ISO PMID:32546655
- Ggh: ISO PMID:32228226
- Gimap4: ISO PMID:32377375
- Gimap7: ISO PMID:32377375
- Gldc: ISO PMID:32228226
- Gldn: ISO PMID:32228226
- Gli1: ISO PMID:32228226
- Glmp: ISO PMID:32228226
- Glrx: ISO PMID:32228226
- Gm20348: ISO PMID:32228226
- Gm22442: ISO PMID:32228226
- Gm24265: ISO PMID:32228226
- Gm25581: ISO PMID:32228226
- Gm38999: ISO PMID:32228226
- Gm47209: ISO PMID:32228226
- Gm57479: ISO PMID:32228226
- Gnpda1: ISO PMID:32228226
- Golm1 (golgi membrane protein 1): ISO PMID:35923315
- Gpd2: ISO PMID:32407669
- Gper1: ISO PMID:32228226
- Gpnmb: ISO PMID:32228226
- Gpr68: ISO PMID:32228226
- Gpx1: ISO PMID:32228226
- Grb10: ISO PMID:32228226
- Grhpr: ISO PMID:32228226
- Gstm1: ISO PMID:32228226
- Gstm2: ISO PMID:32228226
- Gsto1: ISO PMID:32228226
- Gstt1: severity, ISO PMID:32454047
- Gstz1: ISO PMID:32228226
- Gtse1: ISO PMID:32228226
- Gzmb: ISO PMID:32696007
- H1f0: ISO PMID:32228226
- H1f10: ISO PMID:32228226
- H2-Ab1: ISO PMID:32377375
- H2-Eb1: ISO PMID:32377375
- H2-M2: ISO PMID:32424945
- H2-Q1: ISO PMID:32377375
- Hadha: ISO PMID:32228226
- Hadhb: ISO PMID:32228226
- Hbp1: ISO PMID:32407669
- Hc (hemolytic complement): ISO PMID:32228226 | severity, IEP PMID:32417135
- Hccs (holocytochrome c synthetase): ISO PMID:32228226
- Hck: ISO from CTD PMID:33617879
- Hdlbp: ISO PMID:32228226
- Heatr4: ISO PMID:32228226
- Hebp1: ISO PMID:32228226
- Hexb: ISO PMID:32228226
- Hgf: ISO PMID:32228226 | severity, ISO PMID:32360286
- Hjurp: ISO PMID:32228226
- Hk1: ISO PMID:32228226
- Hmmr: ISO PMID:32228226
- Hp: ISO PMID:32228226
- Hrh4 (histamine receptor H4): ISO PMID:32228226
- Hsd17b10: ISO PMID:32228226
- Hsd17b4: ISO PMID:32228226
- Htra1 (HtrA serine peptidase 1): ISO PMID:32228226
- Hvcn1: ISO PMID:32228226
- I830077J02Rik: ISO PMID:32228226
- Icam5: ISO from CTD PMID:35255492
- Idh1: ISO PMID:32228226
- Ier2: ISO PMID:32377375
- Ier3 (immediate early response 3): ISO PMID:32377375
- Ifi27l2a: ISO PMID:32228226
- Ifi44: ISO PMID:32228226
- Ifih1: ISO PMID:32407669
- Ifit1: ISO PMID:32407669
- Ifit2 (interferon-induced protein with tetratricopeptide repeats 2): ISO PMID:32407669
- Ifit3: ISO PMID:32407669
- Ifitm2: ISO PMID:32407669
- Ifitm3 (interferon induced transmembrane protein 3): ISO PMID:32407669 | severity, ISO PMID:32348495
- Ifnar1: ISO PMID:32407669
- Ifnar2: ISO from CTD PMID:33307546
- Ifnb1 (interferon beta 1, fibroblast): treatment, ISO PMID:32401715
- Ifng: ISO PMID:32696007 | severity, ISO PMID:31986264
- Ifngr2: ISO PMID:32407669
- Iftap: ISO PMID:32228226
- Igfbp2: ISO PMID:32228226
- Igfbp3: ISO PMID:32228226
- Igha (immunoglobulin heavy constant alpha): ISO PMID:32228226
- Ighg1: ISO PMID:32228226
- Ighg3: ISO PMID:32228226
- Ighv10-1: ISO PMID:32228226
- Ighv10-3: ISO PMID:32228226
- Ighv12-3: ISO PMID:32228226
- Ighv13-2: ISO PMID:32228226
- Ighv5-12 (immunoglobulin heavy variable 5-12): ISO PMID:32228226
- Ighv5-15: ISO PMID:32228226
- Ighv5-17: ISO PMID:32228226
- Ighv5-9: ISO PMID:32228226
- Ighv8-11: ISO PMID:32228226
- Igkc (immunoglobulin kappa constant): ISO PMID:32228226
- Igkv1-110: ISO PMID:32228226
- Igkv1-133: ISO PMID:32228226
- Igkv11-125: ISO PMID:32228226
- Igkv13-85 (immunoglobulin kappa chain variable 13-85): ISO PMID:32228226
- Igkv16-104: ISO PMID:32228226
- Igkv17-121: ISO PMID:32228226
- Igkv2-109: ISO PMID:32228226
- Igkv8-27: ISO PMID:32228226
- Igkv9-120 (immunoglobulin kappa chain variable 9-120): ISO PMID:32228226
- Iglc2: ISO PMID:32228226
- Iglc3: ISO PMID:32228226
- Iglv2: ISO PMID:32228226
- Iglv3: ISO PMID:32228226
- Ikzf2: ISO PMID:32228226
- Il10: ISO from CTD PMID:31986264; ISO PMID:32696007 | severity, ISO PMID:31986264; ISO PMID:32365221; ISO PMID:32456948
- Il10ra (interleukin 10 receptor, alpha): ISO PMID:32407669
- Il10rb: ISO from CTD PMID:35255492
- Il13: severity, ISO PMID:31986264; ISO PMID:32360286
- Il17a: severity, ISO PMID:31986264
- Il18: ISO PMID:32696007 | severity, ISO PMID:32360286
- Il1b: ISO from CTD PMID:32171193 | severity, ISO PMID:31986264
- Il1r1: ISO PMID:32416070 | severity, ISO PMID:31986264; ISO PMID:32360286
- Il1rn: ISO PMID:32407669
- Il2: ISO from CTD PMID:31986264; ISO PMID:32696007 | severity, ISO PMID:31986264
- Il2ra: ISO from CTD PMID:32026671 | severity, ISO PMID:32164089; ISO PMID:32297828; ISO PMID:32365221
- Il2rb: severity, ISO PMID:32297828

Disease: COVID-19
A Coronavirus infectious disease that is characterized by fever, cough and shortness of breath and that has material basis in Severe acute respiratory syndrome coronavirus 2 (SARS-CoV-2), a subtype of Betacoronavirus pandemicum.
Identifier: DOID:0080600
Synonyms: 2019-nCoV infection; 2019 Novel Coronavirus (2019-nCoV); COVID19; SARS-CoV-2 infection
Parent terms: is a Coronavirus infectious disease
Child terms with annotated genes: critical COVID-19 (2); severe COVID-19 (12); X-Linked immunodeficiency 74 (1)
